# HNRNPK

Organism: Homo sapiens
Source: miEAA, NPInter mature

microRNAs (189):
hsa-miR-1-3p, hsa-miR-100-3p, hsa-miR-105-3p, hsa-miR-106b-3p, hsa-miR-10a-3p, hsa-miR-10b-3p, hsa-miR-1205, hsa-miR-1224-3p, hsa-miR-124-3p, hsa-miR-1249-3p, hsa-miR-125b-2-3p, hsa-miR-125b-5p, hsa-miR-1264, hsa-miR-1272, hsa-miR-1275, hsa-miR-1276, hsa-miR-1278, hsa-miR-1283, hsa-miR-1286, hsa-miR-129-2-3p, hsa-miR-1297, hsa-miR-1298-5p, hsa-miR-1305, hsa-miR-1306-3p, hsa-miR-130b-3p,
hsa-miR-1322, hsa-miR-135a-5p, hsa-miR-135b-3p, hsa-miR-142-3p, hsa-miR-144-3p, hsa-miR-148a-3p, hsa-miR-148b-3p, hsa-miR-150-3p, hsa-miR-153-3p, hsa-miR-154-3p, hsa-miR-15b-3p, hsa-miR-15b-5p, hsa-miR-181a-3p, hsa-miR-181b-5p, hsa-miR-181c-3p, hsa-miR-181d-5p, hsa-miR-186-3p, hsa-miR-192-3p, hsa-miR-198, hsa-miR-200a-3p, hsa-miR-200b-3p, hsa-miR-200c-3p, hsa-miR-205-3p, hsa-miR-206, hsa-miR-21-3p,
hsa-miR-2110, hsa-miR-2115-3p, hsa-miR-219a-2-3p, hsa-miR-22-3p, hsa-miR-2278, hsa-miR-2355-5p, hsa-miR-23b-3p, hsa-miR-26a-2-3p, hsa-miR-26b-3p, hsa-miR-28-3p, hsa-miR-298, hsa-miR-29a-3p, hsa-miR-29b-2-5p, hsa-miR-29c-3p, hsa-miR-302a-3p, hsa-miR-302b-3p, hsa-miR-302d-3p, hsa-miR-3065-3p, hsa-miR-30a-3p, hsa-miR-30b-3p, hsa-miR-30c-1-3p, hsa-miR-30d-3p, hsa-miR-30e-3p, hsa-miR-3117-3p, hsa-miR-3119,
hsa-miR-3120-3p, hsa-miR-3125, hsa-miR-3126-3p, hsa-miR-3133, hsa-miR-3136-5p, hsa-miR-3139, hsa-miR-3140-3p, hsa-miR-3145-3p, hsa-miR-3148, hsa-miR-3152-3p, hsa-miR-3157-5p, hsa-miR-3160-3p, hsa-miR-3163, hsa-miR-3168, hsa-miR-3169, hsa-miR-3180-3p, hsa-miR-32-3p, hsa-miR-323a-3p, hsa-miR-328-3p, hsa-miR-330-3p, hsa-miR-342-3p, hsa-miR-34b-3p, hsa-miR-34c-3p, hsa-miR-369-3p, hsa-miR-370-3p,
hsa-miR-371a-3p, hsa-miR-374b-3p, hsa-miR-376c-3p, hsa-miR-377-3p, hsa-miR-409-3p, hsa-miR-412-3p, hsa-miR-421, hsa-miR-424-3p, hsa-miR-4257, hsa-miR-4262, hsa-miR-4271, hsa-miR-4277, hsa-miR-4278, hsa-miR-4282, hsa-miR-429, hsa-miR-4299, hsa-miR-431-5p, hsa-miR-4311, hsa-miR-448, hsa-miR-450b-3p, hsa-miR-483-3p, hsa-miR-485-3p, hsa-miR-487a-3p, hsa-miR-488-3p, hsa-miR-495-3p,
hsa-miR-497-3p, hsa-miR-501-3p, hsa-miR-503-3p, hsa-miR-507, hsa-miR-511-5p, hsa-miR-513a-3p, hsa-miR-518a-3p, hsa-miR-520a-3p, hsa-miR-520d-3p, hsa-miR-520g-3p, hsa-miR-520h, hsa-miR-522-3p, hsa-miR-524-3p, hsa-miR-525-3p, hsa-miR-527, hsa-miR-544a, hsa-miR-545-3p, hsa-miR-548c-3p, hsa-miR-548d-3p, hsa-miR-548l, hsa-miR-548n, hsa-miR-548q, hsa-miR-548x-3p, hsa-miR-550a-3p, hsa-miR-551b-3p,
hsa-miR-552-3p, hsa-miR-557, hsa-miR-561-3p, hsa-miR-577, hsa-miR-582-3p, hsa-miR-583, hsa-miR-589-3p, hsa-miR-590-3p, hsa-miR-593-3p, hsa-miR-600, hsa-miR-603, hsa-miR-605-5p, hsa-miR-607, hsa-miR-608, hsa-miR-613, hsa-miR-615-3p, hsa-miR-617, hsa-miR-624-3p, hsa-miR-625-3p, hsa-miR-626, hsa-miR-627-5p, hsa-miR-637, hsa-miR-639, hsa-miR-641, hsa-miR-643,
hsa-miR-653-5p, hsa-miR-7-1-3p, hsa-miR-7-2-3p, hsa-miR-708-3p, hsa-miR-873-5p, hsa-miR-877-3p, hsa-miR-885-3p, hsa-miR-889-3p, hsa-miR-9-5p, hsa-miR-922, hsa-miR-92a-1-5p, hsa-miR-93-3p, hsa-miR-940, hsa-miR-943
